Enthesitis
Homo sapiens, Human Phenotype Ontology gene annotations

Identifier: HP:0100686
Synonyms: Inflammation of sharpey fibers; Inflammation of sharpey fibres
Parent terms: is a Abnormal Sharpey fiber morphology

Genes with this phenotype in their diseases (11):
- ANKRD55 (ankyrin repeat domain 55): Rheumatoid factor-negative polyarticular juvenile idiopathic arthritis (ORPHA:85408, frequent)
- CD247 (CD247 molecule): Rheumatoid factor-negative polyarticular juvenile idiopathic arthritis (ORPHA:85408, frequent)
- DMP1 (dentin matrix acidic phosphoprotein 1): Autosomal recessive hypophosphatemic rickets (ORPHA:289176, frequent)
- ENPP1 (ectonucleotide pyrophosphatase/phosphodiesterase 1): Autosomal recessive hypophosphatemic rickets (ORPHA:289176, frequent)
- HLA-B (major histocompatibility complex, class I, B): Reactive arthritis (ORPHA:29207, very frequent); ankylosing spondylitis 1 (OMIM:106300)
- IL2RA (interleukin 2 receptor subunit alpha): Rheumatoid factor-negative polyarticular juvenile idiopathic arthritis (ORPHA:85408, frequent)
- IL2RB (interleukin 2 receptor subunit beta): Rheumatoid factor-negative polyarticular juvenile idiopathic arthritis (ORPHA:85408, frequent)
- PHEX (phosphate regulating endopeptidase X-linked): X-linked hypophosphatemia (ORPHA:89936, occasional)
- PTPN2 (protein tyrosine phosphatase non-receptor type 2): Rheumatoid factor-negative polyarticular juvenile idiopathic arthritis (ORPHA:85408, frequent)
- PTPN22 (protein tyrosine phosphatase non-receptor type 22): Rheumatoid factor-negative polyarticular juvenile idiopathic arthritis (ORPHA:85408, frequent)
- STAT4 (signal transducer and activator of transcription 4): Rheumatoid factor-negative polyarticular juvenile idiopathic arthritis (ORPHA:85408, frequent)
